# ZNF35 (zinc finger protein 35)

Organism: Homo sapiens
Source: ChEA3 tissue library, breast
Content: genes co-expressed with the factor in samples of this tissue

Co-expressed genes (300):
POLR3B, ZW10, CHUK, CLP1, NOC3L, AASDHPPT, TFRC, CUL5, SPRTN, MFAP3, DDX31, URB2, ABCE1, LIG4, NIPA2, FKTN, PARG, PRKCI, NDC1, RP11-27I1.4, DCUN1D5, HSPA8, FBXO28, WDCP, STRAP,
ALKBH8, TRIM32, GFM2, TRMT10C, CCT8, EIF2S1, ZFP91, DLAT, MSANTD4, DDX21, ATP13A3, MFN1, DDX50, OPA1, KIF11, TXNDC9, TIMM23, STT3A, ACTL6A, OXSM, PSMD5, GTF3C4, OXSR1, ATAD1, TMX2,
COPB1, API5, ERCC8, ETF1, CAMSAP2, SMARCAD1, SCYL2, NCAPD3, TBCE, DNM1L, SLC35F2, AGPAT5, FASTKD5, KPNA3, POGLUT2, LRRC40, RARS1, DYNC1LI1, TCAIM, IARS2, IPO7, LARS2, GART, XRCC4, TCP1,
RLIG1, RP11-453E17.3, RACGAP1, FXR1, CARNMT1, CUL2, RBM12, UTP15, YAE1, MRPL39, OBI1, G3BP1, PRMT3, TFB2M, NUP153, PSME3, DESI2, HEATR1, PTPN11, CDC23, MLH1, AL022067.1, CSE1L, PPP4R1, RANBP6,
ZMPSTE24, CYCS, SIRT4, MAK16, C5orf34, PALS1, HCCS, LARP4, SMC2, ELP1, MED21, ZBTB6, EPRS1, CCNJ, KNSTRN, SIRAL1, CSTF3, RECQL, ATP2A2, CHAC2, PSMD1, BMS1, DLG1, TMED7, BBS7,
KDM1B, GEMIN5, CHORDC1, ASNSD1, ATP5F1B, CDK1, VPS35, TSLIG3A, PDCD6IP, AP3B1, CDC25A, TTC27, BUB1B, NOLC1, SELENOI, SUZ12, TFAM, ARL6, MRPL15, ADK, DTL, PCYT1A, PPP1R8, FASTKD2, IDE,
ALKBH1, CEP55, ZNF770, CDC123, NUDT4B, NUDT4P2, MED7, FASTKD3, GLMN, ERCC6, STT3B, YARS2, MAPRE1, LRRC42, PANX1, TENM3, KIF15, CKAP5, IPO11, UHMK1, DIP2B, PRIM2, KIFBP, PSMD2, ARMC1,
PPAT, TOR1B, SACM1L, TRMT61B, IPO8, G3BP2, SUCLA2, ARCN1, HSPA14, INTS7, NAA15, MRPS35, PEX3, C4orf46, PLS1, NPM1, NUP133, ARHGAP11A, TTI1, TCTN3, ANLN, PPP1CC, LTV1, MMADHC, DHX15,
POP1, ERLIN1, TTK, SNRNP40, SGMS2, DHX9, KDM4D, NEK7, PIGW, TIPRL, AQR, PRPF4, SLC25A46, MBTPS2, MRPS31P4, TWF1, TMEM167A, RPAP3, BRMS1L, IMPA1, DIAPH3, MBLAC2, SLC71A1, YWHAG, LARS1,
ENTPD7, CKAP2, SLC39A9, NUDCD1, UBA6, KIF20B, CHEK1, OSBP, EIF4G2, RBM27, AFG2B, SPAG1, SKIC3, RAB3GAP2, AHCTF1, TMEM126A, TNPO1, HSP90AA1, ADAM9, SMIM15, ATP6V1D, RAN, RC3H2, TCEA1P4, ACLY,
RIMOC1, ZMYM1, DLGAP5, ASS1P12, CEBPZ, NEMP1, MINPP1, PI4K2B, OR2C3, PIGN, ITCH, ECT2, DNA2, CIP2A, BLZF1, DNAJB11, GPR180, CANX, FAM114A2, BLTP3B, YAP1, RTTN, VTA1, DEPDC1B, TPX2,
PAK1IP1, RPS6KC1, ABRAXAS2, ZNF77, CCT3, MRPL19, GNB4, NCAPG, BORA, RAD18, KIF23, FYTTD1, PITRM1, HOMER1, CCNB1, BBS10, GTF2H3, PIGCP1, ZNF614, RNF6, COPS2, WAPL, SLC25A17, MRPL32, CENPQ
